Organism: Schizosaccharomyces pombe
Source: PomBase single-locus phenotype annotations

Genes whose perturbation gives this phenotype (3):
- clr4 (histone lysine H3-K9 methyltransferase (Suv39) Clr4): clr4-IDR-Mut3 (amino_acid_mutation, Not assayed or wild type, Chromatin immunoprecipitation experiment) PMID:40923761
- cul4 (CLRC complex subunit, cullin 4): cul4delta (deletion, Chromatin immunoprecipitation experiment) PMID:16157682
- dcr1 (dicer): dcr1delta (deletion, Chromatin immunoprecipitation experiment) PMID:27538348

Phenotype: abolished histone H3-K9 dimethylation at silent mating-type cassette during vegetative growth
A cellular process phenotype observed in the vegetative growth phase of the life cycle in which dimethylation of lysine at position 9 of histone H3 in silent mating-type cassettes does not occur.
Identifier: FYPO:0006112
Synonyms: abolished histone H3 K9 dimethylation at silent mating-type cassette during vegetative growth; abolished histone H3-K9 dimethylation at mating-type region heterochromatin during vegetative growth; abolished histone H3K9me2 at silent mating-type cassette during vegetative growth; abolished histone lysine H3 K9 dimethylation at silent mating-type cassette during vegetative growth; abolished silent mating-type cassette histone H3-K9 dimethylation during vegetative growth; histone H3-K9 dimethylation abolished at silent mating-type cassette during vegetative growth
Parent terms: is a abolished histone H3-K9 dimethylation at centromere during vegetative growth; is a abnormal histone methylation at silent mating-type cassette during vegetative growth; is a abolished histone H3-K9 methylation at silent mating-type cassette during vegetative growth
